Organism: Caenorhabditis elegans
Source: WormEnrichr library GO Biological Process GeneRIF Predicted zscore
Set type: genes predicted for the term from their co-expression with genes already linked to it

Genes (200):
aat-5, abts-3, acy-2, aex-3, aexr-3, amt-3, apt-9, arcp-1, arrd-6, atln-2, avr-14, bug-1, C03H5.6, C26D10.6, cab-1, cah-6, cal-4, camt-1, ccb-1, cdka-1, cest-19, cha-1, che-12, ckk-1, ckr-2,
cla-1, clh-2, clip-1, cpna-5, daf-37, daf-5, dgk-1, dgk-3, dgk-5, DH11.5, dkf-2, dmsr-1, dmsr-8, dop-2, dop-5, dyn-1, eat-4, egl-2, egl-21, egl-8, exp-2, F10E7.9, F19C6.3, F20D6.8, F21D12.3,
F28E10.1, F32B5.7, F54G2.1, F57C7.4, flp-1, fmil-1, frm-3, frm-8, gar-1, gar-2, gbb-1, gbb-2, gcy-15, gfrl-1, glb-24, glb-25, glc-3, glr-5, gpa-7, gpcp-1, gpr-158, H01G02.3, H10E21.5, hif-1, ida-1,
ilcr-1, inx-1, jip-1, jnk-1, jph-1, K02F2.5, K05F1.6, kcc-2, kcnl-1, kcnl-3, kin-1, klp-4, klu-1, kvs-3, lec-3, lev-10, lgc-39, lgc-46, lgc-56, lim-9, lin-14, madd-4, marc-5, mec-1, mec-4,
mef-2, mfsd-6, mgl-2, mgl-3, mpz-1, nca-2, ncx-4, nep-11, nep-21, nep-26, nhr-1, nhr-88, nlp-14, npr-16, npr-2, npr-3, nrsn-1, nrx-1, nssp-70, olrn-1, pde-1, pde-3, pde-4, pdfr-1, pghm-1,
pitp-1, pkc-1, plc-1, pll-1, prhg-1, ptl-1, qui-1, R13H7.2, rab-3, rbf-1, rga-6, rgs-6, rimb-1, rpy-1, sbt-1, scd-2, seb-3, shk-1, shl-1, sipa-1, slo-2, snt-1, snt-4, sol-1, srsy-2,
sul-2, syd-1, T04C9.1, T12A7.2, T28D6.5, tag-180, tax-6, tbc-16, tbc-8, tent-5, tmc-1, tmem-132, tom-1, tpa-1, trk-1, trp-1, trp-2, twk-17, twk-2, twk-43, tyra-3, ubc-17, unc-1, unc-10, unc-103,
unc-104, unc-13, unc-14, unc-17, unc-18, unc-2, unc-25, unc-31, unc-36, unc-41, unc-43, unc-49, unc-58, unc-7, unc-73, unc-77, unc-79, unc-80, unc-9, W05H12.1, xbx-5, Y53F4B.12, Y54G2A.26, Y73F8A.5, ZC581.9

Set: cyclic nucleotide biosynthetic process (GO:0009190)
